GOCC_CILIARY_BASAL_BODY
Homo sapiens, MSigDB 2026.2.Hs, GO cellular component

ciliary basal body

Exact source: GO:0036064

Members (222):
AGBL2, AGBL4, AHI1, AKT1, ALMS1, ALPK1, ARHGAP35, ARL2BP, ARMC9, ATXN10, AURKA, B9D1, B9D2, BBIP1, BBOF1, BBS2, BBS4, BBS5, BBS7, BLOC1S6, C11orf97, C2CD3, CADPS2, CAMSAP2, CAMSAP3,
CBY1, CCDC146, CCDC170, CCDC178, CCDC61, CCDC66, CCDC81, CCDC88A, CCSAP, CDC14A, CDC45, CDK10, CDK2, CDK5RAP2, CDKL5, CENPF, CEP128, CEP131, CEP152, CEP170, CEP19, CEP192, CEP20, CEP250, CEP350,
CEP41, CEP43, CEP44, CEP63, CEP78, CEP89, CETN2, CETN3, CFAP100, CFAP126, CFAP157, CFAP184, CFAP20, CFAP206, CFAP263, CFAP410, CFAP70, CFAP90, CIBAR1, CIBAR2, CILK1, CIMAP3, CIMIP2A, CKAP2, CNTROB,
CPAP, CPLANE2, CROCC, CSNK1A1, CSNK1D, CYLD, DAAM1, DAW1, DCTN1, DCTN2, DISC1, DLG5, DRC10, DRC2, DRC4, DYNC2I2, DYNC2LI1, DZIP1, DZIP1L, EFHC2, ENKD1, ENTR1, ERC1, EVC, EXOC7,
EZR, FAM161A, FAM184A, FANK1, FBF1, FBXW8, GAS2L2, GLE1, GLI1, GLI2, HAUS3, HDAC6, IFT122, IFT140, IFT172, IFT20, IFT46, IFT52, IFT54, IFT56, IFT57, IFT74, IFT80, IFT81, IFT88,
INTU, IQCB1, JADE1, KATNIP, KIAA0586, KIF20B, KIF7, KIFAP3, KNCN, LCA5, LRRC45, LUZP1, MAP2K1, MAP4, MAPK15, MAPRE1, MARK4, MKKS, MKS1, MLF1, MPHOSPH9, NEDD1, NEDD9, NIN, NME3,
NME7, NPHP4, ODAD3, ODF2, ODF2L, OFD1, PCM1, PIN1, PJA2, PKD2, PKHD1, POC1A, POC1B, PRKCA, PSMB4, PTK2, PTPN23, RAB28, RAB3IP, RAB8A, RABEP2, RABL2B, RILP, RILPL1, RILPL2,
RP2, RPGR, RPGRIP1L, RTTN, RUVBL1, SAXO1, SAXO2, SAXO4, SAXO6, SCLT1, SDCCAG8, SLAIN2, SPACA9, SPAG5, SPATA7, SPICE1, SSNA1, SSX2IP, STIL, TACC3, TAPT1, TBATA, TBC1D30, TBC1D31, TBC1D7,
TEX12, TOGARAM1, TOPORS, TTBK2, TTC8, TTLL1, TTLL11, TTLL13, TTLL2, TTLL4, TTLL5, TTLL6, TTLL7, TTLL9, TUBG1, USH1G, USH2A, WDR11, WDR35, WDR90, WHRN, WRAP73
